ES2
Homo sapiens, Enrichr library ARCHS4 Cell-lines

Set type: genes most highly and specifically expressed in a cell line or tissue across uniformly processed public RNA-seq samples
Resource: http://amp.pharm.mssm.edu/archs4

Genes (2393):
AADACL3, AASS, ABCA9, ABCB11, ABCC12, ABCC13, ABCC9, ABCF2P2, ABHD12B, ABHD17B, ABI2, ABI3BP, ACAN, ACBD7, ACKR5, ACOT11, ACSM2A, ACSM6, ACSS3, ACTA1, ACTC1, ACTN2, ACTN3, ACVR2A, ACVR2B,
ADAM20, ADAM20P1, ADAM22, ADAM23, ADAM28, ADAM32, ADAM33, ADAM3B, ADAMTS12, ADAMTS15, ADAMTS16, ADAMTS19, ADAMTS20, ADAMTS3, ADAMTS9, ADAMTSL3, ADCY1, ADCY10P1, ADCY2, ADCY5, ADCY8, ADCYAP1R1, ADD2, ADD3, ADGB,
ADGRA3, ADGRB3, ADGRG2, ADGRG7, ADGRL2, ADGRL3, ADGRV1, ADRA2B, AEBP1, AFF2, AFG2A, AGGF1P3, AGO1, AGO4, AGPAT4, AGTPBP1, AJAP1, AK3P3, AKAP17BP, AKAP5, AKAP7, AKR1B15, AKT3, ALDH6A1, ALDH7A1P2,
ALG10, ALG10B, ALG11, ALG13, ALG1L2, ALKAL2, ALMS1, ALPK2, ALPK3, ALPL, ALX1, AMELX, AMT, ANGEL2, ANGPTL1, ANGPTL2, ANGPTL3, ANK2, ANK3, ANKRD10, ANKRD18CP, ANKRD20A19P, ANKRD26, ANKRD26P4, ANKRD33B,
ANKRD36, ANKRD36B, ANKRD36BP2, ANKRD36C, ANKRD50, ANKRD6, ANO5, ANOS1, ANXA13, AP1S2, AP3B2, APELA, APLF, APLNR, APOBEC2, APOBEC4, APOL4, AQP4, ARHGAP15, ARHGAP28, ARHGAP31, ARHGAP42, ARHGAP44, ARHGEF9, ARID2,
ARID3B, ARL5B, ARL6, ARMCX1, ARMCX2, ARMCX4, ARPC3P2, ART5, AS3MT, ASB3, ASB4, ASPA, ASPN, ASTN1, ASTN2, ASXL3, ATAD2B, ATCAY, ATF7IP, ATG3P1, ATM, ATP10B, ATP12A, ATP1A2, ATP5MKP1,
ATP6V0E1P1, ATP6V1G1P4, ATP8A1, ATP8A2, ATP8A2P3, ATP9B, ATRNL1, ATRX, ATXN3, AUTS2, AXIN2, AZIN1, B3GALT1, B3GALT2, B3GALT5, B3GAT1, B3GNT7, B4GALNT2, B4GALNT3, B4GALT4, B4GALT6, BAALC, BAMBI, BAZ2B, BBS9,
BCAS2P2, BCAT1, BCL11A, BCL11B, BCO2, BDH2, BEND4, BEND5, BEND7P1, BEST3, BEX1, BEX2, BEX4, BEX5, BIRC6, BLOC1S5-TXNDC5, BLOC1S6, BLTP1, BMP10, BMP2, BMP2KL, BMP5, BMPER, BMPR1A, BMS1P17,
BMS1P21, BNIP3P10, BNIP3P15, BNIP3P16, BNIP3P17, BNIP3P20, BNIP3P22, BNIP3P24, BNIP3P27, BNIP3P38, BNIP3P39, BNIP3P40, BNIP3P8, BOD1L1, BPTF, BRAFP1, BRINP1, BRINP2, BRWD1, BRWD3, BTAF1, BTBD18, BTF3L4P1, BTF3L4P4, C13orf42,
C1GALT1P1, C1orf94, C1QTNF7, C3CER1, C6orf163, C8orf34, C9orf72, CA10, CA14, CA2, CABP1, CACHD1, CACNA1B, CACNA1C, CACNA1G, CACNA2D1, CACNA2D2, CACNB2, CACNG6, CADM3, CADPS, CADPS2, CALB1, CALCA, CALCR,
CALN1, CAND1, CAP2P1, CAPN6, CAPRIN2, CASD1, CASK, CASQ1, CAVIN4, CBLN1, CBLN2, CBX3P3, CBX5, CBX5P1, CCDC122, CCDC14, CCDC141, CCDC144A, CCDC148, CCDC150P1, CCDC152, CCDC160, CCDC169, CCDC171, CCDC172,
CCDC178, CCDC181, CCDC3, CCDC30, CCDC60, CCDC8, CCDC83, CCKBR, CCNB1IP1, CCNB1IP1P3, CCND2, CCNG1, CCNJ, CCNT2, CCR9, CCT4P2, CD163, CD1D, CD200, CD24, CDC14B, CDH10, CDH11, CDH12P2, CDH2,
CDH20, CDH3, CDH8, CDK14, CDK4P1, CDKL5, CDO1, CDR1, CECR2, CECR7, CELF2, CENPVL1, CEP164P1, CEP68, CEP78, CEP85L, CEP97, CFAP221, CFAP263, CFAP46, CFAP69, CFAP91, CFC1, CFL1P1, CFL1P3,
CFTR, CGNL1, CHCHD4P5, CHD7, CHD9, CHIC1, CHL1, CHMP1B2P, CHN1, CHP2, CHRDL1, CHRM2, CHRNA3, CHRNA7, CHST4, CHST6, CIAO2AP1, CIBAR1, CIMAP3, CKMT2, CLCN4, CLCN5, CLCNKA, CLCP1, CLDN10,
CLDN19, CLDN6, CLEC12A, CLEC1B, CLEC4D, CLEC4E, CLEC6A, CLIC4, CLIC5, CLIC6, CLN5, CLSTN2, CLVS2, CMKLR1, CMTM5, CMYA5, CNKSR2, CNN1, CNTFR, CNTN2, CNTN4, CNTN5, CNTN6, CNTNAP2, CNTNAP4,
COL10A1, COL11A1, COL13A1, COL14A1, COL1A2, COL22A1, COL23A1, COL25A1, COL2A1, COL4A1, COL4A5, COL4A6, COL5A2, COL6A4P2, COL6A6, COL9A1, COLEC12, COQ10BP2, CORIN, COX6CP10, COX6CP14, CPNE4, CPSF6, CPXM1, CPXM2,
CRABP2, CRB2, CREB1, CRHBP, CRIPTO, CRISPLD1, CRMP1, CRYBB1, CRYGEP, CRYGN, CSH1, CSH2, CSHL1, CSMD2, CSMD3, CSRNP3, CSRP2, CSRP3, CTAGE14P, CTNNA2, CTNNA3, CTNNB1, CTNND2, CTPS2, CTSV,
CTTNBP2, CUX2, CXADR, CXCL12, CXXC4, CYB5R2, CYP26A1, CYP26C1, CYP27C1, CYP2C8, CYP3A51P, CYP46A1, CYP4A22, CYP51A1P3, CYP7B1, CYSLTR1, CYSLTR2, CYYR1, DAB1, DACT1, DAZL, DCAF12L1, DCAF12L2, DCHS1, DCHS2,
DCLK1, DCLK3, DCP2, DCUN1D1, DCX, DDHD1, DDI1, DDI2, DDIT4L, DDX17, DDX18P1, DDX18P5, DDX25, DDX3P1, DDX6, DEFB108B, DEFB109D, DEFB122, DENND2A, DENND2C, DENND5B, DGKI, DGKK, DHX15, DIAPH2,
DICER1, DIP2C-AS1, DIPK2A, DIXDC1, DKK3, DKK4, DLG2, DLGAP1, DLGAP2, DMD, DMRTA1, DMTF1, DNAH11, DNAH6, DNAJA1P4, DNAJA1P6, DNAJC10, DNAJC5G, DNALI1, DNM3, DNMT3A, DNMT3B, DOK5, DPH6, DPP10,
DPP3P1, DPP3P2, DPPA2, DPPA3, DPPA4, DPPA5, DPY19L2, DPY19L2P1, DPY19L3, DPYSL3, DRAXIN, DRC11, DRD3, DRD5, DSE, DUTP7, DYNAP, DYNC1I1, DYNC2H1, DYNLT5, DYRK1A, DYRK2, DYSF, DZIP1, DZIP3,
E2F5, EBLN2, ECEL1P1, ECM1P2, EDDM3A, EDDM3B, EDDM3CP, EDIL3, EDNRA, EDNRB, EEF1B2P7, EFCAB3, EFCAB6, EFNB3, EFS, EGFEM1P, EGFL6, EIF1AXP2, EIF2S3, EIF4E3, EIF5P1, ELAPOR2, ELAVL2, ELAVL4, ELF2,
ELMO1, ELOVL4, EMILIN2, ENAH, ENO1P2, ENO1P3, ENPEP, ENPP2, ENPP5, ENPP7P1, ENPP7P10, ENPP7P12, ENPP7P14, ENPP7P2, ENPP7P5, ENPP7P6, ENPP7P8, ENTPD4, ENTREP1, EOMES, EPB41L3, EPB41L4A, EPB41L5, EPC1, EPHA4,
EPHA7, EPHX3, EPPIN, EPSTI1, ERBB4, ERC2, ERCC6L2, ERVFRD-1, ERVW-1, ESCO1, ESRP1, ESRRG, ESYT3, ETF1P2, ETV1, EVC2, EVX1, EXOC6B, EXTL2, F13A1, FABP2, FABP3, FABP5P5, FABP7, FABP7P1,
FAM133A, FAM135A, FAM135B, FAM13A, FAM149B1P1, FAM169A, FAM181B, FAM20A, FAM218A, FAM228B, FAM47A, FAM9C, FAR2P1, FAR2P2, FAR2P3, FAT3, FAT4, FBN2, FBN3, FBXL4, FBXL5, FBXL7, FBXO15, FBXO30, FBXO40,
FCF1P3, FCRL1, FCRL3, FCRL5, FEM1B, FER, FER1L5, FERMT2, FGD4, FGD5, FGD6, FGF10, FGF13, FGF16, FGF2, FGF4, FGFBP3, FGFR2, FHIP1A, FIGN, FILIP1, FKBP1AP2, FKBP1B, FLRT2, FLRT3,
FLT1, FMOD, FNBP1L, FNDC5, FNDC9, FOXH1, FOXN3, FPGT-TNNI3K, FRAS1, FREM1, FREM2, FRK, FRMD7, FRYL, FRZB, FSBP, FSHR, FSIP2, FSTL1, FTH1P25, FXR1, FXYD6, FZD3, FZD7, G2E3,
G3BP1, G3BP2, GAB1, GABBR1, GABRA5, GABRB2, GABRB3, GADL1, GAL3ST3, GALC, GALK2, GALNT13, GALNT17, GALNT8, GALR1, GAN, GAP43, GAPDHP42, GAPDHP49, GAS7, GATA4, GATM, GBP4, GCM2, GCNT2,
GCNT4, GCSAML, GDAP1L1, GDAP2, GDF11, GDF3, GET1P1, GFPT2, GFRA2, GGNBP1, GH2, GJA1, GJA1P1, GJA6P, GJC1, GLB1L3, GLI2, GLIPR1L1, GLRA4, GLT1D1, GLYAT, GLYATL1, GMFBP1, GNA14, GNAL,
GNAO1, GNG2, GOLGA2P11, GOLGA6A, GOLGA6D, GPATCH2L, GPC3, GPC4, GPC6, GPM6B, GPR137C, GPR141, GPR143, GPR171, GPR176, GPR18, GPR183, GPR19, GPR21, GPR22, GPR27, GPR34, GPR52, GPR63, GPR82,
GPRASP1, GPRASP2, GPRASP3, GPRC5B, GPRIN3, GPX7, GRB14, GRIA1, GRIA3, GRIA4, GRID2, GRIN2A, GRIN2B, GRIP1, GRK3, GRM2, GRM4, GRM8, GRP, GRPR, GSPT2, GSTM2, GTF2A1L, GTF2F2P1, GTF2H2B,
GUCA1A, GUCY1A2, GULP1, GYG2, H1-1, H1-3, H1-5, H1-6, H2AC14, H2AC16, H2AC17, H2AC21, H2AC7, H2BC10, H2BC14, H2BC17, H2BC6, H2BC8, H2BC9, H2BW2, H3C11, H3C12, H3C2, H3C6, H3C8,
H4C13, H4C3, H4C4, H4C6, HACD1, HACD4, HACE1, HADHAP1, HAND1, HAPLN1, HAPLN4, HAS2, HCN1, HCN4, HCRTR2, HDAC1P1, HDAC1P2, HDAC9, HDX, HECW2, HELB, HELLS, HEMK2, HEPH, HES3,
HESX1, HEY2, HFM1, HHIPL1, HHLA1, HIF3A, HIGD1AP16, HIGD1AP6, HLA-DOA, HLA-DPA3, HLA-DPB1, HLA-DPB2, HLA-DQA1, HLA-L, HMCN1, HMGB1P14, HMGB1P21, HMGB1P41, HMGB1P47, HMGB3P14, HMGB3P30, HMGB3P9, HMGB4, HMGCLL1, HNRNPA1P29,
HNRNPA1P54, HNRNPCP6, HNRNPDLP2, HNRNPRP1, HNRNPU, HOMER1, HOXB1, HPSE2, HS3ST5, HSPA8P19, HSPA8P6, HSPD1P11, HSPE1P11, HSPE1P13, HSPE1P27, HTN1, HTN3, HTR1B, HTR3A, HTR4, HTRA4, HUNK, HVCN1, HYCC1, HYDIN,
ICE2, ID4, IDO1, IFIT1B, IFIT6P, IFNK, IFNW1, IFT70A, IGDCC3, IGDCC4, IGF2BP1, IGF2BP3, IGFBPL1, IGFL4, IGLON5, IGSF1, IGSF21, IL17RD, IL1RAPL2, IL25, ILF2P1, IMPDH1P11, INO80D, INPP5F, INSYN2A,
INTS4P1, INTS6, INTS6L, INTU, IPO5, IPO5P1, IQCF3, IQCJ, IRAG1, IRAK1BP1, IREB2, IRX2, ISL1, ITGA8, ITGA9, ITGB1BP2, ITLN2, ITM2A, ITPRID1, ITSN1, IVNS1ABP, JAKMIP2, JAM3, JARID2, JAZF1,
JMJD1C, JPH3, JPH4, KALRN, KANSL1L, KATNAL2, KBTBD11, KBTBD8, KCNA1, KCNA4, KCNA5, KCNA6, KCNAB1, KCNB1, KCND2, KCNH7, KCNH8, KCNIP4, KCNJ13, KCNJ5, KCNJ6, KCNK12, KCNK17, KCNMB4, KCNN2,
KCNN3, KCNQ3, KCNT2, KCNV1, KCTD12, KCTD8, KCTD9P4, KDM5B, KDM6A, KDR, KEL, KHDRBS2, KHDRBS3, KIAA0825, KIAA1328, KIAA1958, KIF1B, KIF26B, KIF5C, KIT, KLF12, KLF3P1, KLF8, KLHL23, KLHL3,
KLHL4, KLHL7, KLKB1, KLRA1P, KLRD1, KLRF2, KNOP1P2, KPNA5, KRABD2, KRABD5, KRR1P1, KRT8P4, KRTAP21-1, L1TD1, LAMA1, LAMA2, LAP3P1, LAPTM4B, LARGE1, LARP4P, LARP7, LBH, LDB2, LDB3, LDHAL6CP,
LDHAL6EP, LECT2, LEFTY1, LEFTY2, LGI2, LGR4, LHCGR, LHFPL1, LHFPL2, LHFPL5, LIFR, LILRB4, LIN28A, LIN28B, LIN7A, LIX1, LMO3, LMOD2, LNP1, LONRF1, LPAR3, LPP, LRAT, LRCH2, LRFN5,
LRIG2, LRP1B, LRP2, LRP2BP, LRP4, LRP6, LRRC2, LRRC34, LRRC37A15P, LRRC3B, LRRC4, LRRC49, LRRC4C, LRRC53, LRRC55, LRRC63, LRRC9, LRRK1, LRRN1, LRRN3, LRRN4, LRRTM1, LRRTM2, LRRTM3, LRRTM4,
LSAMP, LUZP6, LYPD6, LZTS1, MAB21L2, MAB21L3, MACF1, MAF, MAGEB17, MAGEB3, MAGED4, MAGEE2, MAGEL2, MAGI2, MALT1, MAMDC2, MAML3, MAN1C1, MAP10, MAP2K6, MAP9, MAPK10, MAPK4, MAPK6P3, MARCHF1,
MARCHF11, MARK1, MARK2P8, MATR3, MBL1P, MBOAT1, MBTD1, MCC, MCF2L2, MDFI, MDGA2, MDM4, MDN1, MED12L, MEGF10, MEGF11, MEI4, MEPE, MEST, METTL21C, METTL24, METTL25, MEX3A, MEX3C, MFAP4,
MFSD1P1, MGA, MGAT3, MGAT4C, MIB1, MICOS10P4, MICU3, MINDY2, MIPEPP1, MIPOL1, MIR1915HG, MIS18BP1, MIXL1, MKRN5P, MMP16, MOG, MORF4L1P4, MORF4L1P5, MPP4, MPPED2, MRAP2, MRPL22P1, MRPL37P1, MRPS36P4, MS4A6A,
MSANTD3-TMEFF1, MSGN1, MSH6, MT1H, MTA3, MTAPP2, MTATP6P15, MTATP6P19, MTCO1P46, MTCO2P15, MTCO2P27, MTCO3P15, MTF2, MTMR7, MTMR9, MTND1P21, MTND1P32, MTND2P2, MTND2P40, MTND2P8, MTND4P32, MTND4P34, MTND5P15, MTND5P26, MTR,
MTUS2, MTX3, MYBPC2, MYBPC3, MYCN, MYEF2, MYH10, MYH2, MYH6, MYH7, MYL3, MYL7, MYLK3, MYO3A, MYO9A, MYOCD, MYOZ1, MYOZ2, MYOZ3, MYRFL, MYSM1, N4BP2, NAA16, NAALAD2, NALF1,
NANOG, NANOGP2, NANOGP8, NAP1L1, NAP1L2, NAP1L3, NAT2, NAV1, NBEA, NCAM1, NCAN, NDN, NDNF, NDUFA9P1, NDUFB1P1, NDUFB5P2, NDUFB8P1, NEB, NEBL, NECAB1, NECAP1P1, NECAP1P2, NECTIN3, NEGR1, NELL2,
NEO1, NES, NETO1, NEXMIF, NFYB, NHS, NHSL2, NID2, NIP7P3, NKAIN1, NLGN1, NLGN4X, NLN, NLRP2, NLRP3P1, NLRP7, NME5, NME8, NMNAT1P3, NMRK2, NNAT, NODAL, NOP56P2, NOPCHAP1, NOVA1,
NPAP1, NPAT, NPFFR2, NPHP1, NPM1P26, NPM1P43, NPPB, NPY, NPY1R, NPY5R, NR6A1, NREP, NRK, NRXN1, NSG1, NSUN7, NTRK3, NTS, NUCKS1, NUCLEOLINP1, NUDT10, NUDT11, NUDT16L2P, NUDT19P4, NUDT4,
NUFIP2, NUP210L, NUTM1, NXNL2, NXPH2, NYNRIN, ODF2L, OFD1P17, OGN, OLA1P3, OLFM3, OLFML3, OMD, OMG, OPCML, OR10A3, OR10A6, OR10AB1P, OR10S1, OR11A1, OR11N1P, OR13C3, OR13C5, OR13D1, OR13D3P,
OR13H1, OR13K1P, OR1AA1P, OR2A9P, OR2C3, OR2D2, OR2D3, OR2H2, OR2X1P, OR52B5P, OR52B6, OR52H1, OR52H2P, OR52T1P, OR5AK4P, OR5AW1P, OR5E1P, OR5H8, OR5P2, OR6A2, OR6M1, OR6T1, OR7A5, OR7E101P, OR7E11P,
OR7E12P, OR7E13P, OR7E162P, OR7E2P, OR9A2, OTOGL, OTUD4, OTUD4P1, OTX2, OVCH2, P2RY1, P2RY12, P2RY13, P2RY14, P3H2, PABPC4L, PABPC5, PAIP2B, PAK1, PAK3, PALM2AKAP2, PANK1, PANK3, PAPOLB, PAPOLG,
PAPPA2, PARGP1, PARM1, PARP15, PARP8, PATE4, PBRM1, PBX1, PBX3, PCCA, PCDH10, PCDH11X, PCDH15, PCDH17, PCDH18, PCDH19, PCDH20, PCDH7, PCDH8, PCDHA10, PCDHA11, PCDHA12, PCDHA13, PCDHA2, PCDHA3,
PCDHA4, PCDHA5, PCDHA6, PCDHA8, PCDHA9, PCDHAC1, PCDHB10, PCDHB15, PCDHB2, PCDHB3, PCDHB4, PCDHB5, PCDHB8, PCDHGA11, PCDHGA8, PCDHGB4, PCDHGB6, PCDHGB7, PCDHGB8P, PCDHGB9P, PCNPP4, PCNX1, PCSK5, PCYT1B, PDE1B,
PDE5A, PDE6A, PDE6B, PDE7A, PDGFD, PDGFRA, PDHA1P1, PDK1, PDK3, PDLIM1P4, PDPN, PDYN, PDZD2, PDZD9, PDZRN3, PDZRN4, PELI1, PELI2, PEX5L, PGA5, PGAM1P9, PGAP1, PGBD2, PGBD4P3, PGGT1BP1,
PGM2L1, PGM5, PGM5P2, PHACTR2, PHACTR3, PHC1, PHF21B, PHF3, PHF6, PIAS2, PIK3C2A, PJVK, PKHD1, PKHD1L1, PKIA, PKIB, PKP2, PKP4P1, PLAAT1, PLAAT5, PLAG1, PLBD1, PLCB4, PLCG2, PLCH1,
PLCL2, PLCXD3, PLEKHA5, PLEKHA8, PLEKHG4B, PLGLB1, PLN, PLP1, PLPPR4, PLPPR5, PLSCR5, PLXDC2, PLXNA4, PM20D1, PMEL, PMP2, PMS1, PMS2P6, PNISR, PNKDP1, PNMA3, PNMA8A, PNMA8B, PNPLA5, PODXL,
POFUT3, POLHP1, POLI, POMK, POPDC1, POPDC2, POTEB, POTEE, POTEF, POTEI, POTEJ, POU2F1, POU3F4, POU5F1, POU5F1P4, POU5F2, PPEF2, PPFIA2, PPIHP1, PPM1B, PPP1R11P2, PPP1R12A, PPP1R12B, PPP1R17, PPP1R1A,
PPP1R1B, PPP1R2P10, PPP1R3A, PPP1R3B, PPP1R8P1, PPP2R2B, PPP2R3A, PPP4R2, PRDM14, PRDM5, PRDM7, PRDX3P4, PRELID1P3, PREX2, PRICKLE1, PRICKLE2, PRKCQ, PRKD1, PRKDC, PRKG1, PRKX, PROCA1, PROKR1, PROKR2, PROM1,
PROX1, PRPH2, PRR14L, PRSS35, PRSS42P, PRSS44P, PRSS45P, PRSS48, PRTG, PRUNE2, PSG3, PSIP1, PSKH2, PSMA2P1, PSMD10P1, PTAR1, PTBP2, PTCH2, PTCHD1, PTGIS, PTH1R, PTN, PTP4A1P3, PTPN13, PTPN2P2,
PTPN4, PTPN5, PTPRD, PTPRG, PTPRT, PTPRZ1, PTTG1P1, PURG, PWWP3B, PXYLP1, PYGM, PZP, PZP2P, QKI, QRSL1P2, QRSL1P3, QSER1, QTRT1P1, R3HDM2P1, RAB11FIP1P1, RAB39A, RAB39B, RAB3B, RAB3C, RAB3IP,
RAB40A, RABGAP1L, RAD1P2, RAD21L1, RAD51AP1P1, RALGAPA1P1, RALGPS2, RALYL, RANBP17, RANBP2, RAPGEF2, RARB, RASGRP1, RASL11B, RASL12, RASSF8, RBBP8P1, RBFOX1, RBFOX2, RBM22P4, RBM41, RBM46, RBM7, RBMS3, RBMXL1,
RBPJ, RBPMS, RBPMS2, RC3H1, RCAN2, RCBTB2, RCOR2, REPS2, RESF1, REST, RFX3, RGPD1, RGPD2, RGPD5, RGPD6, RGPD8, RGR, RGS13, RGS17, RGS5, RGS6, RGS7BP, RGS8, RGSL1, RIC3,
RIC8B, RIMBP2, RIMBP3C, RIMKLB, RIMKLBP2, RIMS2, RIMS3, RIPPLY1, RIPPLY2, RIT2, RLIMP1, RLIMP2, RMND5A, RND2, RNF125, RNF133, RNF138P1, RNF150, RNF152, RNF175, RNF180, RNF2, RNY4P13, RO60, ROBO2,
ROR1, ROR2, RORA, RPA2P3, RPAP2, RPEP1, RPL12P24, RPL12P30, RPL12P31, RPL13AP17, RPL17P17, RPL17P19, RPL17P25, RPL18AP14, RPL21P23, RPL21P32, RPL21P43, RPL23AP17, RPL23AP32, RPL23AP50, RPL30P13, RPL31P52, RPL31P58, RPL35AP23, RPL36AP15,
RPL36AP29, RPL36AP53, RPL39P26, RPL5P1, RPL5P16, RPL5P31, RPL6P7, RPL7AP65, RPL7L1P10, RPL7P3, RPL7P49, RPL7P61, RPL7P7, RPL9P16, RPL9P30, RPS14P8, RPS17P13, RPS17P14, RPS20P15, RPS20P22, RPS23P10, RPS23P5, RPS24P14, RPS26P21, RPS27P22,
RPS3AP30, RPS3AP34, RPS3AP35, RPS3AP42, RPS4XP5, RPS6KA6, RPS6P12, RPS6P2, RPSAP33, RRAS2, RRN3P1, RSL24D1P8, RSPO2, RSPO3, RSPO4, RSU1P3, RTL4, RTL5, RTP1, RUNX1T1, RXRG, RYKP1, RYR2, RYR3, S100G,
S100PBP, S100Z, SACK1A, SACS, SALL1, SALL2, SALL3, SALL4, SAMD3, SAMM50P1, SAR1AP4, SATB1, SC5D, SCAF8, SCAI, SCAND3P1, SCG3, SCGB3A2, SCN11A, SDCBPP1, SDHCP3, SDK2, SELENOV, SEMA3A, SEMA3D,
SEMA3E, SEMA5A, SEMA5B, SEMA6A, SEMA6D, SEMG1, SENP6, SEPHS1, SERINC5, SERPINA10, SERPINB9, SERPING1, SERTAD4BP, SERTM2, SESN3, SETBP1, SETP10, SETP11, SETP12, SETP5, SEZ6L, SF3B1, SFR1P1, SFRP1, SFRP2,
SFRP5, SH3BGR, SH3GL3, SHC4, SHD, SHISA2, SHISA3, SHISA6, SHISA9, SHISAL2B, SHLD2P2, SHPRH, SHROOM2, SHROOM4, SIAH3, SIPA1L2, SKIDA1, SKIL, SKINT1L, SLC10A1, SLC12A1, SLC13A4, SLC14A2, SLC15A5, SLC16A1,
SLC16A12, SLC16A9, SLC1A6, SLC22A24, SLC22A8, SLC25A14P1, SLC25A15P3, SLC25A27, SLC25A39P1, SLC25A53, SLC27A6, SLC2A3, SLC2A3P4, SLC34A2, SLC35A5, SLC35F1, SLC35F4, SLC35G3, SLC38A4, SLC39A10, SLC4A4, SLC4A8, SLC5A12, SLC5A3, SLC5A7,
SLC60A2, SLC7A3, SLC8A1, SLC9C1, SLCO1A2, SLFN12L, SLFN13, SLIT3, SLITRK4, SMAD2, SMAD4, SMARCA1, SMARCA5, SMARCAD1, SMARCE1P1, SMG1P1, SMG1P3, SMG1P4, SMG1P5, SMIM10L2A, SMIM18, SMO, SMOC2, SMPX, SMTNL2,
SMYD1, SNCAIP, SNRPEP9, SNRPGP12, SNRPGP18, SNRPN, SNTG2, SNURF, SNX32, SNX6P1, SOD2, SOHLH2, SORBS1, SORCS1, SORCS3, SORL1, SOX11, SOX2, SP4, SPAG16, SPAG17, SPARC, SPATA6, SPATA6L, SPATA7,
SPHKAP, SPINK5, SPINK9, SPOCK3, SPON1, SPRED1, SPRY1, SPRY3, SPSB4, SPTLC3, SPZ1, SRD5A1, SRMP2, SRP72P2, SRSF12, SSBP2, SSXP10, ST3GAL6, ST6GAL2, ST6GALNAC3, ST8SIA1, ST8SIA2, ST8SIA3, STAC, STC1,
STK26, STK32A, STK33, STMN2, STON1, STON1-GTF2A1L, STOX1, STOX2, STPG2, STRBP, SUCLG2P4, SUCO, SUGT1, SULT1B1, SULT1C5P, SULT4A1, SUMO2P14, SUMO2P18, SUPT20HL2, SUSD5, SUZ12P1, SV2A, SVOPL, SYCP1, SYCP2L,
SYDE2, SYN2, SYN3, SYNDIG1, SYNDIG1L, SYNE2, SYNPR, SYT10, SYT13, SYT14, SYT16, SYT2, SYT4, SYT6, SYT9, TACR2, TACR3, TAF13P2, TAFA4, TAOK1, TARDBPP1, TAS2R12P, TAS2R13, TAS2R15P, TAS2R19,
TAS2R30, TAS2R31, TAS2R39, TAS2R40, TAS2R43, TAS2R46, TAS2R50, TAS2R64P, TATDN1P1, TBC1D1, TBC1D32, TBC1D3F, TBCAP2, TBCK, TBL1XR1, TBX20, TBX22, TBX5, TBXT, TCEAL2, TCEAL5, TCEAL7, TCEAL8, TCERG1L, TCF4,
TCL1B, TCP11X1, TCP11X2, TDRD3, TDRP, TECRL, TECTA, TEK, TENM2, TENM3, TENM4, TERF1, TERF1P5, TET1, TET1P1, TEX35, TEX9, THAP9, THBS4, THSD7A, THSD7B, THUMPD1, THUMPD3P1, THY1, TIA1,
TIAM1, TIAM2, TIGD1, TIGD4, TIMM9P2, TLN2, TMC2, TMCO5A, TMEFF1, TMEM106B, TMEM121B, TMEM132B, TMEM132C, TMEM132D, TMEM167A, TMEM178A, TMEM182, TMEM196, TMEM200A, TMEM200B, TMEM200C, TMEM212, TMEM215, TMEM232, TMEM35A,
TMEM45A, TMEM47, TMEM67, TMPRSS11E, TMPRSS11GP, TMSB15A, TMSB15B, TMSB4XP6, TMTC1, TMTC3, TNFSF11, TNKS2, TNMD, TNNI1, TNNI3K, TNNT2, TNPO1, TNPO1P1, TNRC6B, TOGARAM2, TOP2B, TOPORSLP, TOX, TP53BP1, TPH2,
TPM1, TPM3P1, TPP2, TPRXL, TPTE2P1, TRAPPC13P1, TRAPPC3L, TRAPPC8, TRDMT1, TRDN, TRH, TRHR, TRIL, TRIM24, TRIM54, TRIM55, TRIM6, TRIM61, TRIM71, TRMT9B, TRO, TRPC1, TRPC3, TRPC4, TRPC5,
TRPC6, TRPM3, TRPM6, TSHB, TSHR, TSPAN11, TSPAN12, TSPAN18, TSPAN19, TSPAN2, TSPAN6, TSPYL3, TSPYL5, TSSC2, TTBK2, TTC34, TTC39B, TTC3P1, TTN, TUB, TUBB2B, TUNAR, TVP23CP1, UBE2G1, UBE2Q2P2,
UBE2V2P4, UBN2, UBQLN3, UBR5, UCHL1, UCMA, UGP2, UGT3A1, UGT3A2, UHRF2P1, ULK2, UNC13C, UNC45B, UNC5C, UNC5D, UNC79, UNC80, UQCRBP1, USH2A, USP17L7, USP28, USP34, USP37, USP44, USP45,
USP46, USP51, USP9X, UST, UTRN, VANGL2, VASH2, VAT1L, VCAM1, VCAN, VDAC2P2, VDAC2P4, VENTX, VLDLR, VN1R51P, VN1R83P, VN1R84P, VNN3P, VPS26BP1, VRTN, VWA5A, VWC2L, VWDE, WASF3, WDFY3,
WDPCP, WDR19, WDR49, WDR72, WDR74, WDR86, WFDC11, WFDC2, WNK3, WNT2, WNT5A, WNT8A, WSB1, WSCD2, WTIP, XAF1, XIRP1, XKR4, XKR5, XKR6, XKRX, XPO1, XPO4, XRCC5, XYLT1,
YBX2, YES1P1, YPEL4, YY1P1, ZBBX, ZBTB10, ZBTB37, ZBTB44, ZBTB8B, ZBTB8OSP1, ZC2HC1A, ZC3H11D, ZC3H6, ZC4H2, ZCCHC18, ZDBF2, ZDHHC15, ZDHHC22, ZFAND4, ZFAND5, ZFP14, ZFP28, ZFP37, ZFP42, ZFP57,
ZFP82, ZFR2, ZFX, ZFYVE16, ZFYVE9, ZFYVE9P1, ZGRF1, ZIC3, ZIK1, ZKSCAN7, ZMAT1, ZMAT4, ZMYM1, ZMYM2, ZNF10, ZNF100, ZNF101, ZNF107, ZNF114, ZNF121, ZNF124, ZNF134, ZNF135, ZNF136, ZNF137P,
ZNF138, ZNF141, ZNF154, ZNF155, ZNF160, ZNF195, ZNF197, ZNF20, ZNF204P, ZNF214, ZNF221, ZNF223, ZNF229, ZNF233, ZNF235, ZNF253, ZNF254, ZNF256, ZNF260, ZNF268, ZNF273, ZNF28, ZNF281, ZNF285, ZNF285CP,
ZNF286A, ZNF287, ZNF292, ZNF300, ZNF320, ZNF322P1, ZNF329, ZNF334, ZNF33A, ZNF345, ZNF347, ZNF35, ZNF354B, ZNF354C, ZNF382, ZNF385D, ZNF391, ZNF397, ZNF404, ZNF415, ZNF416, ZNF417, ZNF418, ZNF419, ZNF423,
ZNF426, ZNF429, ZNF43, ZNF430, ZNF431, ZNF443, ZNF449, ZNF451, ZNF460, ZNF462, ZNF470, ZNF471, ZNF480, ZNF483, ZNF484, ZNF486, ZNF493, ZNF501, ZNF502, ZNF506, ZNF518A, ZNF519, ZNF521, ZNF525, ZNF528,
ZNF532, ZNF542P, ZNF543, ZNF549, ZNF551, ZNF555, ZNF560, ZNF564, ZNF568, ZNF569, ZNF570, ZNF571, ZNF573, ZNF577, ZNF578, ZNF582, ZNF585A, ZNF586, ZNF587B, ZNF589, ZNF594, ZNF603P, ZNF605, ZNF606, ZNF607,
ZNF608, ZNF610, ZNF611, ZNF613, ZNF614, ZNF615, ZNF616, ZNF620, ZNF625, ZNF626, ZNF627, ZNF638, ZNF644, ZNF649, ZNF652, ZNF658, ZNF658B, ZNF66, ZNF660, ZNF663P, ZNF667, ZNF670-ZNF695, ZNF671, ZNF675, ZNF677,
ZNF678, ZNF680, ZNF681, ZNF682, ZNF69, ZNF697, ZNF702P, ZNF705D, ZNF708, ZNF711, ZNF714, ZNF718, ZNF721, ZNF724, ZNF726, ZNF730, ZNF732, ZNF737, ZNF738, ZNF761, ZNF763, ZNF765, ZNF766, ZNF770, ZNF772,
ZNF773, ZNF776, ZNF780A, ZNF780B, ZNF781, ZNF788P, ZNF790, ZNF793, ZNF8, ZNF805, ZNF808, ZNF813, ZNF814, ZNF816, ZNF826P, ZNF829, ZNF83, ZNF836, ZNF84, ZNF840P, ZNF844, ZNF845, ZNF85, ZNF850, ZNF852,
ZNF876P, ZNF878, ZNF879, ZNF880, ZNF883, ZNF891, ZNF90, ZNF91, ZNF92, ZNF93, ZP2, ZPBP2, ZPLD1, ZPR1P1, ZSCAN10, ZSCAN18, ZSCAN23, ZSCAN30
